Organism: Homo sapiens
Source: DGIdb

Targets (14):
- ADH1C (alcohol dehydrogenase 1C (class I), gamma polypeptide): PharmGKB
- AKR1C4 (aldo-keto reductase family 1 member C4): PharmGKB
- ALDH2 (aldehyde dehydrogenase 2 family member): PharmGKB
- ANKK1 (ankyrin repeat and kinase domain containing 1): PharmGKB
- BAX (BCL2 associated X, apoptosis regulator): NCI
- COMT (catechol-O-methyltransferase): PharmGKB
- DBH (dopamine beta-hydroxylase): PharmGKB
- DRD2 (dopamine receptor D2): PharmGKB
- GCG (glucagon): NCI
- OPRD1 (opioid receptor delta 1): inhibitor; ChEMBL, GuideToPharmacology, TEND, TdgClinicalTrial
- OPRK1 (opioid receptor kappa 1): inhibitor; ChEMBL, GuideToPharmacology, TEND, TdgClinicalTrial
- OPRM1 (opioid receptor mu 1): inhibitor; ChEMBL, GuideToPharmacology, TEND, TdgClinicalTrial
- SIGMAR1 (sigma receptor chaperone 1): TdgClinicalTrial
- TAC1 (tachykinin precursor 1): NCI

Compound: NALTREXONE
